Gene set: REACTOME_CHROMATIN_ORGANIZATION
Species: Mus musculus
Database: MSigDB 2026.2.Mm, Reactome pathways
Description: Chromatin organization
Exact source: R-MMU-4839726

Members (252):
Actg1 Actl6a Actl6b Adnp Aebp2 Arid1a Arid4a Arid4b Arid5b Ash1l Ash2l Atf2 Atf7ip Bcl11a Bcl11b Bcl7a Bcl7b Bcl7c Bicra Bicral Brd1 Brd7 Brd9 Brms1 Brpf1
Brpf3 Brwd1 Carm1 Cbx1 Ccnd1 Cdk2ap1 Cdk2ap1rt Cdk2ap2 Cdk4 Chd3 Chd4 Chd5 Chd7 Chd8 Coprs Ctnnb1 Dnmt3a Dot1l Dpf1 Dpf2 Dpf3 Eed Ehmt1 Ehmt2 Ezh2
Fam124b Gatad2a Gatad2b H2ab1 H2ab2 H2ab3 H2ac1 H2ac10 H2ac11 H2ac12 H2ac13 H2ac15 H2ac18 H2ac19 H2ac20 H2ac21 H2ac22 H2ac23 H2ac24 H2ac25 H2ac4 H2ac6 H2ac7 H2ac8 H2aj
H2ax H2az2 H2bc1 H2bc11 H2bc12 H2bc13 H2bc14 H2bc15 H2bc18 H2bc21 H2bc22 H2bc23 H2bc24 H2bc26 H2bc27 H2bc3 H2bc4 H2bc6 H2bc7 H2bc8 H2bc9 H3c1 H3c10 H3c11 H3c13
H3c14 H3c15 H3c2 H3c3 H3c4 H3c6 H3c7 H3c8 H3f3a H3f3b H4c1 H4c11 H4c12 H4c14 H4c16 H4c17 H4c18 H4c2 H4c3 H4c4 H4c6 H4c8 H4c9 Hat1 Hcfc1
Hdac1 Hmg20b Ikzf2 Ikzf3 Ing4 Ing5 Jade1 Jade2 Jade3 Jmjd6 Kansl1 Kansl2 Kansl3 Kat6a Kat6b Kat7 Kat8 Kdm1a Kdm1b Kdm2a Kdm2b Kdm3a Kdm3b Kdm4a Kdm4b
Kdm4c Kdm4d Kdm5a Kdm5b Kdm5c Kdm6a Kdm6b Kdm7a Kmt2a Kmt2b Kmt2d Kmt5a Kmt5b Kmt5c Mbd2 Mbd3 Mbd3l1 Mbd3l2 Mcrs1 Meaf6 Mecom Msl1 Msl2 Msl3 Mta1
Mta2 Mta3 Ncoa1 Ncoa2 Nfkb1 Nfkb2 Nr2c2 Nr2f2 Nsd1 Nsd2 Nsd3 Ogt Padi1 Padi2 Padi3 Padi4 Padi6 Pax3 Pbrm1 Phf2 Phf20 Phf21a Phf6 Phf8 Prdm16
Prdm9 Prmt1 Prmt3 Prmt5 Prmt6 Prmt7 Pwwp2a Pwwp2b Rbbp4 Rbbp5 Rbbp7 Rcor1 Rela Rest Riox2 Rps2 Sap30 Sap30l Setd1a Setd1b Setd2 Setd3 Setd6 Setd7 Setdb1
Setdb2 Smarca4 Smarcb1 Smarcc1 Smarcc2 Smarcd1 Smarcd2 Smarcd3 Smarce1 Smyd2 Smyd3 Ss18 Ss18l1 Suds3 Sumo1 Suv39h1 Suv39h2 Suz12 Ube2i Uty Wdr5 Wdr77 Zfp532 Zfp592 Zfp687
Zfp827 Zmynd8
